# Haem degradation and bilirubin metabolism defects

Organism: Homo sapiens
Source: PanelApp Australia gene panels (green: diagnostic grade; amber: borderline; red: low evidence)

This panel contains genes that cause disorders of tetrapyrroles, including porphyria and disorders of bilirubin metabolism and biliary transport. This panel is part of the Metabolic Disorders Superpanl. It was developed and maintained by RMH, and is a consensus panel used by VCGS.

Genes on the panel (25):
- NR1H4 (nuclear receptor subfamily 1 group H member 4): green, (biallelic; Disorders of bile acid metabolism; cholestasis, progressive familial intrahepatic, 5 MONDO:0014884)
- HMBS (hydroxymethylbilane synthase): green, (monoallelic; Porphyria, acute intermittent, 176000; Porphyria, acute intermittent, nonerythroid variant, 176000)
- HMOX1 (heme oxygenase 1): green, (biallelic; Disorders of haem degradation and bilirubin metabolism; heme oxygenase 1 deficiency MONDO:0013536)
- ABCB4 (ATP binding cassette subfamily B member 4): green, (biallelic; Disorders of bile acid metabolism; progressive familial intrahepatic cholestasis type 3 MONDO:0011214) PMID:8666348
- UROS (uroporphyrinogen III synthase): green, (biallelic; Porphyrias with erosive photodermatosis; Porphyria, congenital erythropoietic 263700) PMID:8829650 PMID:28334762
- ABCB6 (ATP binding cassette subfamily B member 6 (LAN blood group)): red, (monoallelic; familial pseudohyperkalemia MONDO:0012204; Disorders of heme synthesis and porphyrias) PMID:24947683
- UGT1A1 (UDP glucuronosyltransferase family 1 member A1): green, (biallelic; Disorders of haem degradation and bilirubin metabolism; Crigler-Najjar syndrome type 1 MONDO:0021020, Crigler-Najjar syndrome type 2 MONDO:0011725) PMID:26595536
- ABCB11 (ATP binding cassette subfamily B member 11): green, (biallelic; progressive familial intrahepatic cholestasis type 2 MONDO:0011156; Disorders of bile acid metabolism) PMID:9806540
- CPOX (coproporphyrinogen oxidase): green, (both monoallelic and biallelic; Coproporphyria 121300; Hereditary coproporphyria (Acute neuropathic porphyrias))
- BLVRA (biliverdin reductase A): amber, (both monoallelic and biallelic; Disorders of haem degradation and bilirubin metabolism; hyperbiliverdinemia MONDO:0013595)
- SLC10A2 (solute carrier family 10 member 2): amber, (biallelic; bile acid malabsorption, primary, 1 MONDO:0013214; Disorders of bile acid metabolism) PMID:9109432 PMID:40814585
- ATP8B1 (ATPase phospholipid transporting 8B1): green, (biallelic; progressive familial intrahepatic cholestasis type 1 MONDO:0008892; Disorders of bile acid metabolism) PMID:9500542
- SLCO1B1 (solute carrier organic anion transporter family member 1B1): green, (other; Rotor syndrome MONDO:0009379 (MIM#237450), Disorders of bilirubin metabolism and biliary transport)
- UROD (uroporphyrinogen decarboxylase): green, (monoallelic; Porphyria cutanea tarda (Porphyrias with erosive photodermatosis)) PMID:9792863
- ALAD (aminolevulinate dehydratase): green, (biallelic; Porphyria, acute hepatic 612740; {Lead poisoning, susceptibility to} 612740) PMID:16343966 PMID:30724374
- HFE (homeostatic iron regulator): red, (both monoallelic and biallelic; {Porphyria cutanea tarda, susceptibility to}, 176100; {Porphyria variegata, susceptibility to}, 176200)
- CLPX (caseinolytic mitochondrial matrix peptidase chaperone subunit X): red, (monoallelic; protoporphyria, erythropoietic, 2 MONDO:0060729) PMID:28874591 PMID:25957689
- ABCC2 (ATP binding cassette subfamily C member 2): green, (biallelic; Disorders of haem degradation and bilirubin metabolism; Dubin-Johnson syndrome MONDO:0009380)
- ALAS2 (5'-aminolevulinate synthase 2): green, (x-linked; Protoporphyria, erythropoietic, X-linked, 300752; Anemia, sideroblastic, X-linked, 300751)
- CYB5R3 (cytochrome b5 reductase 3): green, (biallelic; Disorders of haem degradation and bilirubin metabolism; methemoglobinemia due to deficiency of methemoglobin reductase MONDO:0009606)
- PPOX (protoporphyrinogen oxidase): green, (both monoallelic and biallelic; Porphyria variegata, MIM# 176200; Variegate porphyria, childhood-onset, MIM# 620483) PMID:27982422 PMID:9811936
- CYB5A (cytochrome b5 type A): amber, (biallelic; Disorders of haem degradation and bilirubin metabolism; methemoglobinemia type 4 MONDO:0009605)
- GATA1 (GATA binding protein 1): amber, (x-linked; Thrombocytopenia, X-linked, with or without dyserythropoietic anemia, 300367; Congenital erythropoietic porphyria) PMID:25251786 PMID:17148589
- FECH (ferrochelatase): green, (biallelic; Protoporphyria, erythropoietic, autosomal recessive, 177000) PMID:20105171 PMID:23016163
- SLCO1B3 (solute carrier organic anion transporter family member 1B3): green, (other; Rotor syndrome MONDO:0009379 (MIM#237450), Disorders of bilirubin metabolism and biliary transport)

Parent terms: is a Metabolic disorders
